Organism: Mus musculus
Source: DIANA-TarBase v9

Targets supported by HITS-CLIP (2):
- Sgpp1 (sphingosine-1-phosphate phosphatase 1)
- Zfp599 (zinc finger protein 599)

microRNA: mmu-miR-3073a-3p
